Relations of Homo sapiens EXOG in curated interaction databases, through Pathway Commons

EXOG interacts with AIFM1 (BioGRID) [PMID 34079125]; AK9 (IntAct/BioGRID) [PMID 28514442, 33961781]; APOO (BioGRID) [PMID 32877691]; ATP2A1 (BioGRID) [PMID 33961781]; ATP2A3 (BioGRID) [PMID 33961781]; BORCS6 (BioGRID) [PMID 33961781]; BZW2 (IntAct/BioGRID) [PMID 28514442, 33961781]; C3orf52 (BioGRID) [PMID 33961781]; CDH5 (IntAct/BioGRID) [PMID 28514442, 33961781]; CDH8 (IntAct/BioGRID) [PMID 28514442]; CDHR3 (BioGRID) [PMID 33961781]; CHCHD4 (BioGRID) [PMID 33961781]; CLPB (IntAct/BioGRID) [PMID 28514442, 33961781]; CXCR4 (BioGRID) [PMID 33961781]; DDX39A (BioGRID) [PMID 32393512]; EIF2B1 (BioGRID) [PMID 33961781]; EIF2B2 (IntAct/BioGRID) [PMID 28514442, 33961781]; EIF2B5 (BioGRID) [PMID 33961781]; GNG8 (BioGRID) [PMID 33961781]; GPR182 (BioGRID) [PMID 33961781]; H3-4 (IntAct/BioGRID) [PMID 30021884]; HEATR3 (BioGRID) [PMID 33961781]; IMMP1L (IntAct/BioGRID) [PMID 31617661]; KRTAP19-4 (BioGRID) [PMID 33961781]; LAMTOR1 (BioGRID) [PMID 33961781].
EXOG interacts with MEPCE (BioGRID) [PMID 29845934]; PARL (IntAct/BioGRID) [PMID 31617661]; PBXIP1 (BioGRID) [PMID 33961781]; PEX19 (IntAct/BioGRID) [PMID 26186194, 28514442, 33961781]; PNMA8A (BioGRID) [PMID 33961781]; RANBP6 (IntAct/BioGRID) [PMID 28514442, 33961781]; RBM4 (IntAct/BioGRID) [PMID 28514442]; RIPPLY2 (IntAct/BioGRID) [PMID 28514442, 33961781]; SAAL1 (BioGRID) [PMID 33961781]; SEC62 (BioGRID) [PMID 33961781]; SFXN1 (BioGRID) [PMID 34079125]; SLC25A12 (BioGRID) [PMID 32877691]; SYT2 (BioGRID) [PMID 33961781]; TBC1D22A (IntAct/BioGRID) [PMID 26186194, 28514442, 33961781]; TMEM169 (BioGRID) [PMID 33961781]; TMEM74 (BioGRID) [PMID 33961781]; TRDN (IntAct/BioGRID) [PMID 28514442, 33961781]; VSIG1 (IntAct/BioGRID) [PMID 28514442, 33961781]; YTHDC1 (BioGRID) [PMID 34048709]; ZCCHC10 (BioGRID) [PMID 33961781]; ZER1 (BioGRID) [PMID 33961781].